# rough

Organism: Homo sapiens
Source: Harmonizome dataset GeneRIF Biological Term Annotations
Set type: biological term
Association: gene-biological term associations from literature-supported statements describing functions of genes
Measurement: association by literature curation

Genes (12):
- MAPT (microtubule associated protein tau)
- CRTAP (cartilage associated protein)
- PPIB (peptidylprolyl isomerase B)
- TLR2 (toll like receptor 2)
- NF1 (neurofibromin 1)
- COMP (cartilage oligomeric matrix protein)
- MTTP (microsomal triglyceride transfer protein)
- SFTPA2 (surfactant protein A2)
- TNFSF11 (TNF superfamily member 11)
- TNFRSF11B (TNF receptor superfamily member 11b)
- P3H1 (prolyl 3-hydroxylase 1)
- TARDBP (TAR DNA binding protein)
